metanephric ascending thin limb development
Rattus norvegicus, Gene Ontology annotations

The process whose specific outcome is the progression of a metanephric ascending thin limb over time, from its formation to the mature structure. The metanephric ascending thin limb is a segment of a nephron tubule in the metanephros lying in the inner medulla that is permeable to ions but not to water and has a simple epithelium; active transepithelial solute transport is absent.

Identifier: GO:0072218
Parent terms: is a ascending thin limb development; is a metanephric nephron tubule development; part of metanephric loop of Henle development
Aspect: biological process
Evidence codes: IEA electronic annotation; ISO sequence orthology; ISS sequence or structural similarity

Genes annotated directly (3):
- Umod (uromodulin): involved in, ISO
- Pkd1 (polycystin 1, transient receptor potential channel interacting): involved in, IEA; ISO
- Pou3f3 (POU class 3 homeobox 3): involved in, ISS; ISO
